developmental and epileptic encephalopathy 59
Xenopus laevis, Alliance of Genome Resources disease annotations

A developmental and epileptic encephalopathy characterized by severe global developmental delay and onset of seizures in the first months of life that has material basis in heterozygous mutation in the GABBR2 gene on chromosome 9q22.

Identifier: DOID:0080291
Synonyms: DEE59; early infantile epileptic encephalopathy 59; EIEE59
Parent terms: is a early infantile epileptic encephalopathy; is a autosomal dominant disease; is a developmental and epileptic encephalopathy
Evidence codes: IEA electronic annotation

Associated genes (1):
- gabbr2.S (gamma-aminobutyric acid (GABA) B receptor, 2 S homeolog): implicated via orthology, IEA based on GABBR2 (Hsa)
